cellular response to granulocyte macrophage colony-stimulating factor stimulus (GO:0097011)
Homo sapiens, miEAA, GO Annotations indirect mature

microRNAs (139):
- hsa-miR-101-3p
- hsa-miR-1207-5p
- hsa-miR-124-3p
- hsa-miR-1248
- hsa-miR-126-5p
- hsa-miR-1275
- hsa-miR-1277-5p
- hsa-miR-1299
- hsa-miR-142-3p
- hsa-miR-144-3p
- hsa-miR-145-3p
- hsa-miR-149-5p
- hsa-miR-155-5p
- hsa-miR-17-3p
- hsa-miR-181a-5p
- hsa-miR-181b-5p
- hsa-miR-181c-5p
- hsa-miR-181d-5p
- hsa-miR-186-5p
- hsa-miR-18a-5p
- hsa-miR-2117
- hsa-miR-2355-5p
- hsa-miR-27a-3p
- hsa-miR-27b-3p
- hsa-miR-29a-3p
- hsa-miR-3064-5p
- hsa-miR-3125
- hsa-miR-3152-5p
- hsa-miR-3160-3p
- hsa-miR-3174
- hsa-miR-3175
- hsa-miR-3191-5p
- hsa-miR-326
- hsa-miR-330-5p
- hsa-miR-33a-3p
- hsa-miR-346
- hsa-miR-3674
- hsa-miR-375-3p
- hsa-miR-3916
- hsa-miR-421
- hsa-miR-4273
- hsa-miR-4317
- hsa-miR-4447
- hsa-miR-4470
- hsa-miR-4472
- hsa-miR-4481
- hsa-miR-4487
- hsa-miR-4493
- hsa-miR-4505
- hsa-miR-450b-3p
- hsa-miR-4524a-3p
- hsa-miR-4525
- hsa-miR-4665-5p
- hsa-miR-4677-5p
- hsa-miR-4691-5p
- hsa-miR-4695-5p
- hsa-miR-4704-3p
- hsa-miR-4713-3p
- hsa-miR-4717-3p
- hsa-miR-4723-5p
- hsa-miR-4731-5p
- hsa-miR-4732-5p
- hsa-miR-4745-5p
- hsa-miR-4763-3p
- hsa-miR-4768-3p
- hsa-miR-4778-5p
- hsa-miR-4781-5p
- hsa-miR-4782-5p
- hsa-miR-4786-3p
- hsa-miR-4794
- hsa-miR-4795-3p
- hsa-miR-485-5p
- hsa-miR-5010-5p
- hsa-miR-5088-3p
- hsa-miR-513a-5p
- hsa-miR-516a-3p
- hsa-miR-516b-3p
- hsa-miR-516b-5p
- hsa-miR-518c-5p
- hsa-miR-5197-5p
- hsa-miR-558
- hsa-miR-5589-3p
- hsa-miR-569
- hsa-miR-5698
- hsa-miR-5700
- hsa-miR-5701
- hsa-miR-5706
- hsa-miR-5787
- hsa-miR-582-5p
- hsa-miR-586
- hsa-miR-605-3p
- hsa-miR-6073
- hsa-miR-6077
- hsa-miR-6126
- hsa-miR-6134
- hsa-miR-625-5p
- hsa-miR-638
- hsa-miR-6504-3p
- hsa-miR-6504-5p
- hsa-miR-656-3p
- hsa-miR-664a-5p
- hsa-miR-665
- hsa-miR-671-5p
- hsa-miR-6721-5p
- hsa-miR-6731-5p
- hsa-miR-6739-3p
- hsa-miR-6749-3p
- hsa-miR-6752-3p
- hsa-miR-6756-3p
- hsa-miR-6764-3p
- hsa-miR-6778-3p
- hsa-miR-6784-5p
- hsa-miR-6791-3p
- hsa-miR-6792-3p
- hsa-miR-6793-3p
- hsa-miR-6793-5p
- hsa-miR-6798-5p
- hsa-miR-6824-3p
- hsa-miR-6829-3p
- hsa-miR-6832-5p
- hsa-miR-6836-3p
- hsa-miR-6840-3p
- hsa-miR-6853-3p
- hsa-miR-6859-5p
- hsa-miR-6870-5p
- hsa-miR-6884-5p
- hsa-miR-6888-5p
- hsa-miR-7111-5p
- hsa-miR-7113-3p
- hsa-miR-7156-5p
- hsa-miR-7162-5p
- hsa-miR-769-3p
- hsa-miR-7843-3p
- hsa-miR-8085
- hsa-miR-877-5p
- hsa-miR-921
- hsa-miR-92a-2-5p
- hsa-miR-942-3p
- hsa-miR-9500
